replication fork reversal
Candida dubliniensis CD36, Gene Ontology annotations

Replication fork processing that involves the unwinding of blocked forks to form four-stranded structures resembling Holliday junctions, which are subsequently resolved.

Identifier: GO:0071932
Parent terms: is a replication fork processing
Aspect: biological process
Evidence codes: IEA electronic annotation

Genes annotated directly (1):
- DNA2 (bifunctional ATP-dependent DNA helicase/ssDNA endodeoxyribonuclease): acts upstream of or within, IEA
